# Lung_Tahir10_8genes_A

Organism: Homo sapiens
Source: GeneSigDB
Tissue: Lung
Study organism: Human
Platform: affy_U133A_2
Source paper: PMID 20179162, Table3a1

Table 3. Method 2 (DLDA: diagonal linear discriminant analysis) analysis of leukemia/lymphoma predictor genes Method 1 genes (87%) *Genes from the leukemia/lymphoma discriminant predictor sets (Method 1) were combined and processed by DLDA (Method 2)  with the best sets shown. The percentage of arrays correctly identified is shown for the sets listed  with the fold change in resistant compared with sensitive lines.

Genes (8):
RTL8C, CCNG1, MIR22HG, HTATIP2, ALAS2, HBB, SYNGR3, ST3GAL2
